NONMMUG041423
Mus musculus, miEAA, NPInter precursor

microRNAs (3):
mmu-mir-125a, mmu-mir-125b-1, mmu-mir-34a
